# sphingosine N-acyltransferase activity

Organism: Gallus gallus
Source: Gene Ontology annotations
Aspect: molecular function
Evidence codes: IBA biological aspect of ancestor; IEA electronic annotation

Catalysis of the reaction: acyl-CoA + sphingosine = CoA + N-acylsphingosine.

Genes annotated directly (2):
- CERS6 (ceramide synthase 6): enables, IEA
- TLCD3B (TLC domain containing 3B): enables, IBA

Genes annotated directly: enables, IEA; IBA (6):
CERS5 CERS2 CERS4 CERS3 CERS4L CERS1

Identifier: GO:0050291
Synonyms: ceramide synthase activity; dihydroceramide synthase activity
Parent terms: is a acyltransferase activity, transferring groups other than amino-acyl groups
